GO term: endoplasmic reticulum-Golgi intermediate compartment
Species: Schizosaccharomyces pombe
Database: Gene Ontology annotations
Description: A complex system of membrane-bounded compartments located between endoplasmic reticulum (ER) and the Golgi complex, with a distinctive membrane protein composition; involved in ER-to-Golgi and Golgi-to-ER transport.
Identifier: GO:0005793
Synonyms: EGTC; endoplasmic reticulum-Golgi transport container; ER-Golgi intermediate compartment; ER-Golgi transport container; ERGIC; pre-Golgi intermediate compartment
Parent terms: is a intracellular membrane-bounded organelle; part of cytoplasm
Child terms with annotated genes: endoplasmic reticulum-Golgi intermediate compartment membrane (3); TRAPPI protein complex (6)
Aspect: cellular component
Evidence codes: IBA biological aspect of ancestor; IDA direct assay; IPI physical interaction

Genes annotated directly (2):
- SPOM_SPCC613.03 (calcium ion binding protein): is active in, IPI with emp46 PMID:41203586; IBA
- emp46 (lectin family glycoprotein receptor): is active in, IDA PMID:41203586; IBA

Genes annotated directly: is active in, IBA (9):
emp24, erp2, erp5, erv25, erv29, hrf1, pet3, sec21, SPOM_SPCC126.08C

Further genes annotated to more specific terms (9):
erv41, bet3, vma21, trs23, nvj2, trs20, bet5, trs33, trs31
